Phenotype: increased replication fork pausing at nucleosome-depleted regions
Species: Schizosaccharomyces pombe
Database: PomBase single-locus phenotype annotations
Description: A cellular process phenotype observed in the vegetative growth phase of the life cycle in which replication fork pausing occurs to a greater extent than normal in regions where nucleosomes are depleted.
Identifier: FYPO:0005766
Synonyms: increased replication fork pausing at nucleosome-depleted regions during vegetative growth
Parent terms: is a increased replication fork pausing

Genes whose perturbation gives this phenotype (1):
- pfh1 (DNA repair and recombination protein): pfh1+ (wild_type, Knockdown, Chromatin immunoprecipitation experiment) PMID:27611590
